Relations of Homo sapiens TMEM132A in MSigDB transcription factor motif sets, through Pathway Commons

TMEM132A has its expression controlled by GATA1; SOX9.